ZNF556 (zinc finger protein 556)
Homo sapiens, ChEA3, ARCHS4 co-expression library

Content: the 300 genes whose expression follows the factor's most closely across public RNA-seq samples

Co-expressed genes (300):
CA5A, SLC35E3, ZNF793, FAM221A, ZBTB8B, RPS6KA5, GEMIN6, TSLIG3C, ZNF554, ZBTB8A, ZNF506, HERC2P8, TLCD2, HERC2P5, NPFFR1, C5AR2, MPV17L, NMNAT1, TRIM72, TRIM73, METTL21A, OPHN1, AP4S1, MCF2L2, LRRC57,
ZNF445, ZNF713, ORC6, CCDC122, CNKSR3, TCF23, GTF2IRD2, ZNF70, TMEM192, ORC4, PSPN, HCAR1, TCEANC2, SLC9A4, TMEM266, CYSLTR1, ZNF26, RASGRP3, ACBD7, ZNF891, RILPL1, PEX26, OPA3, PKD1L2, KIR3DX1,
KPNA5, MORN3, ZNF774, ZNF850, AP1M1, CNR2, C2CD3, CLN3, ZNF665, BCAS4, SPIRE2, TBC1D8B, ABCC9, MGAT4C, SLC25A16, ZKSCAN3, WTIP, OR7D2, ZNF383, PCDHA4, PDE4C, XKR9, ZNF8, DAND5, HNRNPA1P54,
MANSC1, ADAMTS4, XPNPEP3, OLA1P3, P2RX5-TAX1BP3, MRPS17P1, OR7E94P, EBPL, USHBP1, KLHL33, GABPB2, AGO3, METTL2B, PCDHGA6, ZDHHC24, SH2D3A, TMEM212, MPLKIP, ZNF674, DAPK2, ZNF431, EFCAB11, ADAMTSL3, PGBD4, IZUMO2,
SPC25, RBM22P2, ATP1A4, NSRP1, USP8, PCSK7, WDPCP, SLC26A8, ACOT11, IHO1, ZNF785, TSPAN10, IDO2, TOGARAM2, HELB, SLC27A5, ZNF382, ZNF716, HINFP, SHISA9, ZBTB25, OLA1P2, PCDHB1, NDUFV3, KIF6,
CATSPERG, PRR19, SPACA6, ZNF320, ADGRD2, RHBG, MOGAT3, SCIMP, NUGGC, INO80C, ZNF527, SPINK9, MTO1, ZNF843, ARMC10, PPP5D1P, TERB1, ORAI2, FAM227A, ELOCP33, NEK5, PXMP4, SLC14A2, FBXO48, CFAP54,
RDH13, RPS6P20, DHODH, MTFMT, FAM228B, CEACAM22P, SLC36A2, ASB3, ZNF726, GNRHR2, ZNF283, SPRYD4, ZNF490, MTND4P30, SLC28A2, TMEM105, FAM177A1, CCNB3P1, SCLY, PLEKHD1, SCAND2P, DISP2, TAF8, GK5, ZNF829,
CFAP74, FAM110D, EFCAB12, HYKK, KCNG4, LRTOMT, CYB5R5, KCTD19, CCDC125, ANKS4B, PLA2G4C, ZNF844, WFDC1, TMEM213, LRRC36, ZNF766, ZNF396, AFMID, L2HGDH, ZNF273, BNIP3P37, ASPA, STMND1, RPP14, NOS1,
DMAC2L, SLC25A45, HTN1, SLC52A1, F2RL3, OPRD1, DLEU1, PDZD7, SPATA6L, LYPD5, MYLK3, BCL2L15, ODF2L, CFAP69, PTGES3L, CA5B, MARVELD3, RNFT2, SLC60A2, YIPF4, CMC2, CHRNA7, FBXL18, HEMK1, AACS,
FRMPD1, ZNF562, UBXN2A, PDCD6IPP2, LRRC74B, PABIR3, LINC02210, SULT1B1, REXO1L1P, SKA1, ZNF90P3, ZBTB3, ABHD1, MED15P9, PCDHA9, TCAF2, IFT22, POLR2J3, RPAP2, PAAF1, ZNF791, FAM153CP, CCL16, CFAP92, RAD51D,
CDHR4, LRRD1, MIPOL1, CLN5, GOSR1, CDKL5, MAPKAPK5, CRPPA, GALR1, BNIP3P28, PCBD2, FAAP24, TRIM41, COL28A1, CCDC30, ZNF587, ABCA9, MSH5, LRCH3, DRAXIN, TTC7B, HFE, KCNJ5, CRYBB2P1, IRGQ,
FOXL2NB, NICN1, AAMDC, FUT2, CYP3A43, SLC35A3, GFOD2, BCL2L14, TMEM116, NOL9, DMC1, FRK, CYP4F8, PTGR2, SFT2D2, ZNF101, ASB18, CYP27C1, GTF2IP7, FBXL20, RASEF, SFXN2, MAS1, PRXL2C, ALG14
